GO term: negative regulation of double-strand break repair
Species: Homo sapiens
Database: Gene Ontology annotations
Description: Any process that stops, prevents or reduces the frequency, rate or extent of double-strand break repair.
Identifier: GO:2000780
Parent terms: is a negative regulation of DNA repair; is a regulation of double-strand break repair
Regulates: negatively regulates double-strand break repair
Child terms with annotated genes: negative regulation of double-strand break repair via single-strand annealing (1); negative regulation of double-strand break repair via homologous recombination (26); negative regulation of double-strand break repair via nonhomologous end joining (8)
Aspect: biological process
Evidence codes: IDA direct assay; IMP mutant phenotype

Genes annotated directly (4):
- RNF169 (ring finger protein 169): involved in, IMP PMID:22492721; IMP PMID:22733822; IDA PMID:22742833
- MIR221 (microRNA 221): involved in, IDA PMID:24147153
- OTUB1 (OTU deubiquitinase, ubiquitin aldehyde binding 1): involved in, IMP PMID:20725033
- TWIST1 (twist family bHLH transcription factor 1): involved in, IMP PMID:17690110

Further genes annotated to more specific terms (35):
- MRE11 (MRE11 double strand break repair nuclease)
- SHLD2 (shieldin complex subunit 2)
- KAT5 (lysine acetyltransferase 5)
- SENP3 (SUMO specific peptidase 3)
- HELB (DNA helicase B)
- UBQLN4 (ubiquilin 4)
- CGAS (cyclic GMP-AMP synthase)
- NUDT16L1 (nudix hydrolase 16 like 1)
- SHLD3 (shieldin complex subunit 3)
- POLQ (DNA polymerase theta)
- ABL1 (ABL proto-oncogene 1, non-receptor tyrosine kinase)
- C1QBP (complement C1q binding protein)
- PARPBP (PARP1 binding protein)
- RADX (RPA1 related single stranded DNA binding protein, X-linked)
- OGG1 (8-oxoguanine DNA glycosylase)
- TP53BP1 (tumor protein p53 binding protein 1)
- KMT5A (lysine methyltransferase 5A)
- RIF1 (replication timing regulatory factor 1)
- FBH1 (F-box DNA helicase 1)
- MAGEF1 (MAGE family member F1)
- FIGNL1 (fidgetin like 1)
- CYREN (cell cycle regulator of NHEJ)
- CSNK2A1 (casein kinase 2 alpha 1)
- MAD2L2 (mitotic arrest deficient 2 like 2)
- ERCC6 (ERCC excision repair 6, chromatin remodeling factor)
- SMCHD1 (structural maintenance of chromosomes flexible hinge domain containing 1)
- AUNIP (aurora kinase A and ninein interacting protein)
- FANCB (FA complementation group B)
- KLHL15 (kelch like family member 15)
- HSF1 (heat shock transcription factor 1)
- PLK1 (polo like kinase 1)
- FIRRM (FIGNL1 interacting regulator of recombination and mitosis)
- HMGA2 (high mobility group AT-hook 2)
- SHLD1 (shieldin complex subunit 1)
- TFIP11 (tuftelin interacting protein 11)
